# Small Presphenoid Bone MP:0030383

Organism: Mus musculus
Source: Enrichr library MGI Mammalian Phenotype Level 4 2024
Set type: genes associated with a phenotype
Resource: http://www.informatics.jax.org/

Genes (9):
Arid5b Csrnp1 Dlx5 Dlx6 Fgfr3 Schip1 Sgpl1 Tiparp ZNF234
